# ZNF177 (zinc finger protein 177)

Organism: Homo sapiens
Source: ChEA3 tissue library, retina
Content: genes co-expressed with the factor in samples of this tissue

Co-expressed genes (300):
AC009060.2, RP11-419C5.2, ZNF17, RAB9B, TEKT3, ZNF830, NPIPB6, CTD-2583A14.1, RP11-114H24.2, NPIPA5, C16orf46, ZFP82, CYP4F62P, CCR6, CTC-459F4.6, NPM1P23, RP11-211N8.6, WDR88, RP1-278E11.3, RP4-801G22.3, C5orf47, FAM209B, XAGE2, GPR139, TCP11X1,
RP5-884M20.4, OR7E47P, RPL26P31, RTL9, VN2R17P, RP11-566K19.5, PCNPP2, SATL1, KNCN, UBE2HP1, HMGB3P17, RP11-416L21.1, NUDT10, SSX4, SSX4B, LDHBP3, RP11-817O13.1, ABCC6P2, PTGES3P4, BAK1P1, INCA1, RP3-388N15.2, PCMTD1P1, RP11-401E5.2, CHRNA9,
IGLVIV-66-1, MAG, HNRNPA1P67, TSKS, RP4-816N1.8, RP1-92C4.1, RP11-322L17.1, SLC2AXP1, SOFU1, RPSAP34, GGT2P, RP1-153P14.3, SDAD1P4, SEPTIN12, RP11-284B18.3, RP11-472E5.3, IGKV1D-32, TRIM64, CTSLP4, RP11-216M21.4, NF1P10, RP11-468N14.09, BNIP3P41, RPS27P5, SLC9A3P2,
C19orf84, RP11-453N3.7, RP5-937E21.1, RP11-697E23.1, OR5AK4P, TRMT112P1, RP11-386M24.1, OR10G1P, RP1-43O17.1, RP11-152F13.10, FAM166AP3, DUX4L45, SPACA5, TAAR2, OR5G1P, RP11-56P9.4, REXO1L8P, CTD-2314B22.2, RNGTTP1, OR5BN2P, RP11-108B14.4, VN1R7P, RP11-149F8.4, RP4-641G12.4, RP11-298E10.1,
RP11-483E23.7, RP3-393B19.1, SYF2P1, SOHLH1, RP11-341A22.1, RP11-95P2.4, ADAM6, IGHV1OR15-9, PDE4DIPP1, AP000593.6, OR5H8, DPH3P2, OR11H2, IGHD3-16, OR10X1, OR2Q1P, LINC03052, MTND3P5, AP000361.2, OR7E5P, TXNP7, HNRNPA1P65, RP13-278H16.2, RP11-560A7.1, DEFB112,
ELK1P1, RP5-964H19.4, OR10H1, TRAV15, SS18L2P2, IGLV10-67, TRBV9, RP11-405F3.2, RP11-486M3.2, RP11-758I14.2, RP11-178C3.7, RP11-557C9.3, BPIFB3, MTCYBP8, CTD-2282P23.1, CSTP2, RP11-568J23.7, RPSAP62, CEACAM21, GS1-600G8.4, OR4R2P, RP11-191A15.4, IGKJ3, GPM6BP3, GPR174,
RAB9BP1, HAUS4P1, CTC-457E21.5, RP11-750I4.2, RP11-192C21.3, MTND1P33, KRTAP4-5, FKBP4P2, SNRPGP6, POM121L8P, HSPE1P14, RP11-483E23.9, SRRM1P2, RP11-395A23.1, RP11-259P15.1, FKBP4P8, RP11-388E23.4, IGLL4P, VN1R66P, IGHV3-63, SLC20A1P1, AP000351.13, RP11-132M7.2, OR51A2, SIGLEC22P,
HDGFL1, HMGB3P5, RP11-294L11.1, AC007969.4, CYP2A7P1, FABP12P1, RP11-1036E20.7, ARL2BPP7, MTND4LP22, GAPDHP27, PRKACG, RP11-613F22.7, UBE2V1P11, MTND3P17, OR7E46P, AC019097.7, OR4K5, CTD-2117L12.3, IGLV2-33, RP1-215K18.4, RP11-72M10.2, ERVW-2, RPEP2, IGKV1D-33, RP3-455H14.1,
OR4A46P, OR5D14, OR5F2P, RP11-459O16.7, SLC7A9, AC106883.1, RP11-397G17.1, MAPRE1P3, ADAM20P3, CTD-2319I12.9, B3GNT2P1, RP11-490D19.8, GAPDHP53, TAAR9, RP11-340M11.1, GJA10, RP3-455E7.1, RP11-558F24.2, DUSP5P2, CRTC1, TPSD1, OR10J1, BNIP3P32, IGKV1OR2-2, RP1-102E24.6,
RP11-452D2.1, SOCS5P2, FRG2IP, RP11-32B5.2, KRTAP13-1, HNRNPA1P12, MTCO2P20, RP11-417L14.1, RP11-104C4.2, OR8H2, VN1R4, RP11-471G13.2, AC013269.5, RP11-101K23.1, RP11-179A10.2, RP11-393B14.2, OR4C3, ASTL, CYP4F27P, BNIP3P35, RP11-212J19.1, OR4C15, SDHCP1, FTLP10, MRPS15P1,
AL662852.1, AL929561.1, BX248413.1, CR388407.1, CR547123.1, CR933783.1, AC016561.1, GOLGA6L17P, KRT25, RP11-576N17.4, GATA1, AKR1B1P6, CCNB1IP1P3, OR10H5, OR4F5, AWAT1, OR4X1, GAL3ST1, CDX2, MIPEPP2, TSPY5P, RP4-742C19.12, REG3G, RP11-314A15.2, NCOR1P3,
PRR9, NPM1P11, RP3-428A13.1, POLR3GP2, SNRPGP11, NCOR1P1, AC016629.7, RP11-169K19.1, OR10D3, Z95114.7, RP11-10L12.1, OR4A41P, ACTBP1, MARK2P11, RP3-358H7.1, RP11-955H22.2, LARP7P4, OR8U1, RP4-633H17.2, MRPL50P2, MAGEB18, TTC24, OR2S1P, EPO, ABCD1P3
